Organism: Homo sapiens
Source: Rat Genome Database disease ontology annotations
Evidence codes: IAGP association of genotype and phenotype; IEP expression pattern

Genes annotated directly (3):
- CCL2 (C-C motif chemokine ligand 2): IEP PMID:24142887
- CCR2 (C-C motif chemokine receptor 2): IEP PMID:24142887
- HTRA1 (HtrA serine peptidase 1): IAGP PMID:17426452

Disease: Geographic Atrophy
A form of MACULAR DEGENERATION also known as dry macular degeneration marked by occurrence of a well-defined progressive lesion or atrophy in the central part of the RETINA called the MACULA LUTEA. It is distinguishable from WET MACULAR DEGENERATION in that the latter involves neovascular exudates.
Identifier: DOID:9001427
Synonyms: Dry Macular Degeneration; Dry Macular Degenerations; Geographic Atrophies
Parent terms: is a macular degeneration
